hereditary nonpolyposis colorectal cancer type 6
Xenopus tropicalis, Alliance of Genome Resources disease annotations

A Lynch syndrome that has material basis in heterozygous mutation in the TGFBR2 gene on chromosome 3p22.

Identifier: DOID:0070273
Synonyms: hereditary nonpolyposis colon cancer type 6; HNPCC6
Parent terms: is a Lynch syndrome
Evidence codes: IEA electronic annotation

Associated genes (1):
- tgfbr2 (transforming growth factor beta receptor 2): implicated via orthology, IEA based on TGFBR2 (Hsa)
